intestinal volvulus
Xenopus laevis, Alliance of Genome Resources disease annotations

An intestinal obstruction characterized by abnormal rotation of the intestines.

Identifier: DOID:8445
Synonyms: familial intestinal malrotation; intestine volvulus; twist of intestine, bowel, or colon; volvulus; volvulus of midgut
Parent terms: is a intestinal obstruction; is a Torsion Abnormality; is a Digestive System Abnormalities
Evidence codes: IEA electronic annotation

Associated genes (2):
- fgfr2.L (fibroblast growth factor receptor 2 L homeolog): implicated via orthology, IEA based on FGFR2 (Hsa)
- fgfr2.S (fibroblast growth factor receptor 2 S homeolog): implicated via orthology, IEA based on FGFR2 (Hsa)
